PD179121
Homo sapiens, Probes & Drugs

Targets (4):
- ADRA2B (adrenoceptor alpha 2B): biochemical pActivity 4.8
- ADRA2A (adrenoceptor alpha 2A): biochemical pActivity 4.8
- PNMT (phenylethanolamine N-methyltransferase): biochemical pActivity 4.67
- ADRA2C (adrenoceptor alpha 2C): biochemical pActivity 4.8
